Organism: Homo sapiens
Source: GenCC gene-disease validity submissions

Genes (1):
- SLC3A1 (solute carrier family 3 member 1): supportive (autosomal recessive, Orphanet) PMID:21255007

Disease: cystinuria type A
Identifier: MONDO:0019745
